Relations of Homo sapiens SUSD2 in MSigDB transcription factor motif sets, through Pathway Commons

SUSD2 has its expression controlled by HNF4A; LEF1; SP1.